Organism: Homo sapiens
Source: Harmonizome dataset COMPARTMENTS Text-mining Protein Localization Evidence Scores
Set type: cellular component
Association: protein-cellular component associations from automated text-mining of biomedical literature
Measurement: association by text-mining

Genes (87):
CNTNAP1, NFASC, KCNA2, KCNA1, MARCHF7, ANK3, MAG, EPB41L2, SPTBN4, GAL3ST1, GLDN, EPB41, GJB1, NRCAM, UGT8, MPZ, SLC36A2, CNTN2, OPALIN, SCN8A, KCNQ2, ERMN, POU3F1, MTMR2, JAM3,
DACT2, PRX, CKAP4, MBP, SBF2, NTN1, KCNAB2, GJC2, GJC3, CRIP1, GALC, CLDN19, PTPRZ1, SPTAN1, CADM3, RTN4R, NKX6-2, DOLK, ANK1, CNP, TRAF4, OMG, STMN1, KCNA6, CNTN6,
UNC5B, POU3F4, SH3GL1, MAL, PTPRB, RTN4, WHRN, NF2, CLMP, B4GALNT1, ADD2, NCS1, RDX, SCN2A, EPB41L1, MARVELD2, CNTN1, SEPTIN2, CDH1, HMGA2, SDC3, MSN, ASNS, MTM1, EGR2,
CD9, NDRG1, TNR, BCAN, SPTBN1, DPT, HCN1, GNPAT, ROCK2, GRIP1, ANK2, KCNC1

Set: paranode region of axon
An axon part that is located adjacent to the nodes of Ranvier and surrounded by lateral loop portions of myelin sheath. (Gene Ontology, GO_0033270)
